CHAF1A (Homo sapiens): relations recorded in curated interaction databases

CHAF1A interacts with ACE2 (BioGRID) [PMID 37499664]; ACTL6A (BioGRID/HPRD) [PMID 12837248, 35831314]; ADNP (BioGRID) [PMID 24981860]; ADNP2 (BioGRID) [PMID 24981860]; ANAPC10 (HPRD) [PMID 15456888]; ANP32A (BioGRID) [PMID 21209461]; ANP32B (BioGRID) [PMID 21209461]; APEX1 (BioGRID) [PMID 34079125]; ARID1A (BioGRID/HPRD) [PMID 12837248, 35831314]; ARID4B (BioGRID) [PMID 24981860]; ASF1A (IntAct/DIP/BioGRID/HPRD) [PMID 11897662, 19498464, 26167883, 34079125, 35831314]; ASF1B (IntAct/DIP/BioGRID/HPRD) [PMID 11897662, 17353931, 19498464, 21179005, 26167883, 26527279 and 3 more]; ATG14 (BioGRID) [PMID 18843052]; BAZ1B (HPRD) [PMID 12837248]; BCL11A (BioGRID) [PMID 24981860]; BECN1 (BioGRID) [PMID 18843052]; BIRC3 (BioGRID) [PMID 30948266]; BLM (BioGRID/HPRD) [PMID 15143166]; BPTF (BioGRID) [PMID 24981860]; BRD2 (BioGRID) [PMID 30554943, 31753913]; BRD3 (BioGRID) [PMID 30554943]; BRD4 (BioGRID) [PMID 30554943, 32416067, 33567268]; BRMS1L (BioGRID) [PMID 24981860]; C17orf49 (BioGRID) [PMID 24981860]; CBX1 (IntAct/BioGRID/HPRD) [PMID 10549285, 21888893, 24981860, 26496610, 27705803, 35271311].
CHAF1A interacts with CBX3 (IntAct/BioGRID) [PMID 17065558, 19498464, 20850016, 24981860, 27705803, 33961781 and 1 more]; CBX5 (IntAct/BioGRID/HPRD) [PMID 10549285, 10938122, 12697822, 15306854, 15882967, 19498464 and 4 more]; CBX6 (IntAct) [PMID 21282530]; CCNA2 (IntAct) [PMID 16826239]; CCNF (BioGRID) [PMID 36114006]; CDC7 (IntAct/BioGRID) [PMID 16826239]; CDK2 (IntAct/BioGRID/HPRD) [PMID 16826239]; CDK2AP1 (BioGRID) [PMID 24981860]; CENPA (IntAct/BioGRID) [PMID 19410544, 34079125]; CHAF1B (IntAct/DIP/BioGRID/HPRD) [PMID 8858152, 9614144, 19498464, 20080577, 21724829, 22939629 and 6 more]; CHAMP1 (BioGRID) [PMID 24981860]; CHD3 (BioGRID) [PMID 24981860]; CHD4 (BioGRID) [PMID 24981860]; CIT (BioGRID) [PMID 31586073]; CNOT6 (BioGRID) [PMID 17452450]; CNOT6L (BioGRID) [PMID 17452450]; CREBBP (BioGRID) [PMID 28680062]; DAXX (DIP) [PMID 23075851]; DBF4 (IntAct) [PMID 16826239]; DDA1 (BioGRID) [PMID 37689310]; DDX41 (BioGRID) [PMID 21209461]; DMAP1 (BioGRID) [PMID 19845771]; DNAJC9 (BioGRID) [PMID 24981860]; DSN1 (BioGRID) [PMID 24981860]; EHMT1 (BioGRID) [PMID 24981860].
CHAF1A interacts with EHMT2 (BioGRID) [PMID 24981860]; EIF3C (BioGRID) [PMID 21209461]; ELOA (BioGRID) [PMID 26344197]; ESR1 (IntAct/BioGRID) [PMID 31527615]; EWSR1 (BioGRID) [PMID 24999758]; EZH2 (BioGRID) [PMID 27634302]; FANCD2 (BioGRID) [PMID 31180492]; FYN (IntAct) [PMID 17474147]; GATAD1 (BioGRID) [PMID 24981860]; GATAD2A (BioGRID) [PMID 24981860]; GATAD2B (BioGRID) [PMID 24981860]; GFI1 (IntAct/BioGRID) [PMID 21570500]; GTF2I (BioGRID) [PMID 21209461]; H2AX (BioGRID) [PMID 28242625]; H2BC10 (BioGRID) [PMID 34079125]; H2BC21 (BioGRID) [PMID 35271311]; H2BC4 (BioGRID) [PMID 34079125]; H2BC6 (BioGRID) [PMID 34079125]; H2BC7 (BioGRID) [PMID 34079125]; H2BC8 (BioGRID) [PMID 34079125]; H3-3A (IntAct/DIP/BioGRID) [PMID 23075851, 33961781, 36089195]; H3-3B (IntAct/DIP/BioGRID) [PMID 23075851, 33961781, 36089195]; H3-4 (BioGRID) [PMID 20850016]; H3C1 (BIND/IntAct/DIP/BioGRID/HPRD) [PMID 14718166, 15327775, 15664198, 16622419, 17081972, 19410544 and 16 more]; H3C10 (BIND/IntAct/DIP/BioGRID/HPRD) [PMID 14718166, 15327775, 15664198, 16622419, 17081972, 19410544 and 16 more].
CHAF1A interacts with H3C11 (BIND/IntAct/DIP/BioGRID/HPRD) [PMID 14718166, 15327775, 15664198, 16622419, 17081972, 19410544 and 16 more]; H3C12 (BIND/IntAct/DIP/BioGRID/HPRD) [PMID 14718166, 15327775, 15664198, 16622419, 17081972, 19410544 and 16 more]; H3C13 (IntAct/DIP/BioGRID) [PMID 21724829, 23075851]; H3C14 (IntAct/DIP/BioGRID) [PMID 21724829, 23075851]; H3C15 (IntAct/DIP/BioGRID) [PMID 21724829, 23075851]; H3C2 (BIND/IntAct/DIP/BioGRID/HPRD) [PMID 14718166, 15327775, 15664198, 16622419, 17081972, 19410544 and 16 more]; H3C3 (BIND/IntAct/DIP/BioGRID/HPRD) [PMID 14718166, 15327775, 15664198, 16622419, 17081972, 19410544 and 16 more]; H3C4 (BIND/IntAct/DIP/BioGRID/HPRD) [PMID 14718166, 15327775, 15664198, 16622419, 17081972, 19410544 and 16 more]; H3C6 (BIND/IntAct/DIP/BioGRID/HPRD) [PMID 14718166, 15327775, 15664198, 16622419, 17081972, 19410544 and 16 more]; H3C7 (BIND/IntAct/DIP/BioGRID/HPRD) [PMID 14718166, 15327775, 15664198, 16622419, 17081972, 19410544 and 16 more]; H3C8 (BIND/IntAct/DIP/BioGRID/HPRD) [PMID 14718166, 15327775, 15664198, 16622419, 17081972, 19410544 and 16 more]; H4C1 (IntAct/BioGRID) [PMID 21724829, 22228774, 24981860, 28514442, 30804502, 33961781 and 1 more]; H4C11 (IntAct/BioGRID) [PMID 21724829, 22228774, 24981860, 28514442, 30804502, 33961781 and 1 more]; H4C12 (IntAct/BioGRID) [PMID 21724829, 22228774, 24981860, 28514442, 30804502, 33961781 and 1 more]; H4C13 (IntAct/BioGRID) [PMID 21724829, 22228774, 24981860, 28514442, 30804502, 33961781 and 1 more]; H4C14 (IntAct/BioGRID) [PMID 21724829, 22228774, 24981860, 28514442, 30804502, 33961781 and 1 more]; H4C15 (IntAct/BioGRID) [PMID 21724829, 22228774, 24981860, 28514442, 30804502, 33961781 and 1 more]; H4C16 (IntAct/BioGRID) [PMID 21724829, 22228774, 24981860, 28514442, 30804502, 33961781 and 1 more]; H4C2 (IntAct/BioGRID) [PMID 21724829, 22228774, 24981860, 28514442, 30804502, 33961781 and 1 more]; H4C3 (IntAct/BioGRID) [PMID 21724829, 22228774, 24981860, 28514442, 30804502, 33961781 and 1 more]; H4C4 (IntAct/BioGRID) [PMID 21724829, 22228774, 24981860, 28514442, 30804502, 33961781 and 1 more]; H4C5 (IntAct/BioGRID) [PMID 21724829, 22228774, 24981860, 28514442, 30804502, 33961781 and 1 more]; H4C6 (IntAct/BioGRID) [PMID 21724829, 22228774, 24981860, 28514442, 30804502, 33961781 and 1 more]; H4C8 (IntAct/BioGRID) [PMID 21724829, 22228774, 24981860, 28514442, 30804502, 33961781 and 1 more]; H4C9 (IntAct/BioGRID) [PMID 21724829, 22228774, 24981860, 28514442, 30804502, 33961781 and 1 more].
CHAF1A interacts with HAT1 (DIP/BioGRID) [PMID 20080577, 35831314]; HMGB2 (BioGRID) [PMID 21209461]; HMGXB4 (BioGRID) [PMID 24981860]; IPO4 (BioGRID) [PMID 35831314]; JUN (IntAct) [PMID 25609649]; KIF14 (BioGRID) [PMID 31586073]; LIN37 (BioGRID) [PMID 24981860]; LIN9 (BioGRID) [PMID 24981860]; LRIF1 (BioGRID) [PMID 24981860]; LZTR1 (IntAct/BioGRID) [PMID 20211142]; MAD2L2 (BioGRID) [PMID 30154076]; MBD1 (BIND/IntAct/BioGRID/HPRD) [PMID 12697822, 15327775, 17066076, 35831314]; MBD2 (BioGRID) [PMID 24981860]; MBD3 (BioGRID) [PMID 24981860]; MCM2 (DIP) [PMID 26167883]; MEI4 (IntAct/BioGRID) [PMID 32296183]; MIS12 (BioGRID) [PMID 24981860]; MRPS9 (IntAct/BioGRID) [PMID 30021884]; MSH6 (BioGRID) [PMID 22232658]; MTA2 (BioGRID) [PMID 24981860]; MTA3 (BioGRID) [PMID 24981860]; MYBL2 (BioGRID) [PMID 24981860]; MYC (BioGRID) [PMID 36424410]; NASP (DIP/BioGRID) [PMID 20080577, 35831314]; NCK1 (IntAct) [PMID 17474147].
CHAF1A interacts with NONO (BioGRID) [PMID 21209461]; NOTO (IntAct/BioGRID) [PMID 32296183]; NPM1 (IntAct) [PMID 19410544]; NR2C2 (BioGRID) [PMID 30463901]; NSL1 (BioGRID) [PMID 24981860]; NUSAP1 (BioGRID) [PMID 26344197]; P4HA3 (IntAct/BioGRID) [PMID 28514442, 33961781]; PABPC1 (BioGRID) [PMID 17785442]; PAF1 (BioGRID) [PMID 21209461]; PARP1 (DIP) [PMID 20080577]; PAX6 (IntAct/BioGRID) [PMID 32296183]; PCBD2 (IntAct/BioGRID) [PMID 20211142]; PCGF6 (BioGRID) [PMID 24981860]; PCNA (IntAct/BioGRID/HPRD) [PMID 10648606, 15327775, 15805117, 16826239, 17065558, 19822659 and 2 more]; PIK3R1 (IntAct/BioGRID) [PMID 17474147, 26496610]; PLCG1 (IntAct) [PMID 17474147]; PMF1 (BioGRID) [PMID 24981860]; POGZ (BioGRID) [PMID 24981860]; POLD1 (HPRD) [PMID 15805117]; POLR1G (BioGRID) [PMID 34079125]; POU6F2 (IntAct/BioGRID) [PMID 32296183]; PRKDC (DIP/BioGRID) [PMID 20080577, 21209461]; PRNP (BioGRID) [PMID 36543142]; PRPF31 (BioGRID) [PMID 21209461]; PTBP3 (IntAct) [PMID 22575643].
CHAF1A interacts with PWWP2A (BioGRID) [PMID 24981860]; RBBP4 (IntAct/DIP/BioGRID/HPRD) [PMID 8858152, 17065558, 19498464, 20080577, 24981860, 27705803 and 4 more]; RBBP7 (DIP) [PMID 20080577]; RBFOX2 (IntAct/BioGRID) [PMID 20211142]; RBM3 (BioGRID) [PMID 21209461]; RBPJ (BioGRID) [PMID 36129980]; REL (IntAct/BioGRID) [PMID 25416956, 32296183]; RIGI (BioGRID) [PMID 32513696]; RPA1 (BioGRID) [PMID 19059499]; RPS19BP1 (BioGRID) [PMID 24981860]; RPS3 (BioGRID) [PMID 21209461]; RPS6 (BioGRID) [PMID 34079125]; RPS9 (BioGRID) [PMID 21209461]; SAP130 (BioGRID) [PMID 24981860]; SAP30 (BioGRID) [PMID 24981860]; SCAI (BioGRID) [PMID 24981860]; SEMA3A (HPRD) [PMID 16826239]; SERTAD1 (IntAct/BioGRID) [PMID 32296183]; SET (BioGRID) [PMID 21209461]; SETDB1 (BIND/IntAct/BioGRID) [PMID 15327775, 19498464, 35831314]; SGO1 (BioGRID) [PMID 24981860]; SMARCA1 (BioGRID) [PMID 24981860]; SMARCA2 (BioGRID/HPRD) [PMID 12837248, 35831314]; SMARCA4 (BioGRID/HPRD) [PMID 12837248, 35831314]; SMARCB1 (BioGRID/HPRD) [PMID 12837248, 35831314].
CHAF1A interacts with SMARCC1 (BioGRID/HPRD) [PMID 12837248, 35831314]; SMARCC2 (BioGRID/HPRD) [PMID 12837248, 35831314]; SMARCD1 (HPRD) [PMID 12837248]; SMARCE1 (BioGRID/HPRD) [PMID 12837248, 35831314]; SPOP (BioGRID) [PMID 28805822]; SQSTM1 (BioGRID) [PMID 17065558]; SSRP1 (BioGRID) [PMID 35271311]; STAT5B (IntAct/BioGRID) [PMID 32296183]; SUDS3 (BioGRID) [PMID 24981860]; SUMO1 (BioGRID) [PMID 19919826]; SUMO2 (BioGRID) [PMID 19919826, 32786267]; SUMO3 (BioGRID) [PMID 19919826]; SUPT16H (BioGRID/HPRD) [PMID 12837248, 35831314]; SUZ12 (BioGRID) [PMID 27634302]; TCERG1 (BioGRID) [PMID 15456888]; TCF4 (IntAct/BioGRID) [PMID 25416956, 32296183]; TEAD2 (IntAct/BioGRID) [PMID 25609649]; TERF2IP (BioGRID) [PMID 34079125]; TIGD6 (IntAct/BioGRID) [PMID 26496610]; TOB1 (BioGRID) [PMID 17785442]; TOB2 (BioGRID) [PMID 17785442]; TOP2B (BioGRID/HPRD) [PMID 12837248, 35831314]; TRIB3 (IntAct/BioGRID) [PMID 32296183]; TRIM28 (IntAct/HPRD) [PMID 10938122, 19498464]; VDR (HPRD) [PMID 12837248].
CHAF1A interacts with WIZ (BioGRID) [PMID 24981860]; WNK1 (IntAct) [PMID 20936779]; WRN (BioGRID) [PMID 17173071]; XPC (IntAct/BioGRID) [PMID 19059499, 19279666]; XRCC5 (DIP/BioGRID) [PMID 20080577, 21209461]; XRCC6 (DIP/BioGRID) [PMID 20080577, 21209461]; YWHAB (IntAct/BioGRID) [PMID 21209461, 28514442, 33961781, 35271311]; YWHAE (IntAct/BioGRID) [PMID 20936779, 31980649, 35271311]; YWHAG (IntAct/BioGRID) [PMID 20936779]; YWHAQ (BioGRID) [PMID 21209461]; YWHAZ (BioGRID) [PMID 20936779, 21209461, 35271311]; ZNF330 (BioGRID) [PMID 34079125]; ZNF408 (BIND/IntAct/BioGRID/HPRD) [PMID 15231747]; ZNF512B (BioGRID) [PMID 24981860]; ZNF620 (IntAct/BioGRID) [PMID 32296183]; ZNF644 (BioGRID) [PMID 24981860]; ZRANB1 (BioGRID) [PMID 35944360].
CHAF1A is in a complex with ACTL6A (CORUM) [PMID 12837248]; ARID1A (CORUM) [PMID 12837248]; ASF1A (CORUM) [PMID 14718166, 15664198]; ASF1B (CORUM) [PMID 14718166, 15664198]; BAZ1B (CORUM) [PMID 12837248]; CHAF1B (IntAct/CORUM) [PMID 7600578, 8858152, 9614144, 10322140, 14519857, 14681455 and 2 more]; H3C1 (CORUM) [PMID 14718166, 15664198]; H3C10 (CORUM) [PMID 14718166, 15664198]; H3C11 (CORUM) [PMID 14718166, 15664198]; H3C12 (CORUM) [PMID 14718166, 15664198]; H3C2 (CORUM) [PMID 14718166, 15664198]; H3C3 (CORUM) [PMID 14718166, 15664198]; H3C4 (CORUM) [PMID 14718166, 15664198]; H3C6 (CORUM) [PMID 14718166, 15664198]; H3C7 (CORUM) [PMID 14718166, 15664198]; H3C8 (CORUM) [PMID 14718166, 15664198]; H4C1 (CORUM) [PMID 14718166]; H4C11 (CORUM) [PMID 14718166]; H4C12 (CORUM) [PMID 14718166]; H4C13 (CORUM) [PMID 14718166]; H4C14 (CORUM) [PMID 14718166]; H4C15 (CORUM) [PMID 14718166]; H4C16 (CORUM) [PMID 14718166]; H4C2 (CORUM) [PMID 14718166]; H4C3 (CORUM) [PMID 14718166].
CHAF1A is in a complex with H4C4 (CORUM) [PMID 14718166]; H4C5 (CORUM) [PMID 14718166]; H4C6 (CORUM) [PMID 14718166]; H4C8 (CORUM) [PMID 14718166]; H4C9 (CORUM) [PMID 14718166]; HAT1 (CORUM) [PMID 14718166]; HIRA (CORUM) [PMID 15664198]; IPO4 (CORUM) [PMID 14718166]; MBD1 (CORUM) [PMID 15327775]; NASP (CORUM) [PMID 14718166]; RBBP4 (IntAct/CORUM) [PMID 7600578, 8858152, 9614144, 10322140, 14519857, 14681455 and 1 more]; SETDB1 (CORUM) [PMID 15327775]; SMARCA2 (CORUM) [PMID 12837248]; SMARCA4 (CORUM) [PMID 12837248]; SMARCB1 (CORUM) [PMID 12837248]; SMARCC1 (CORUM) [PMID 12837248]; SMARCC2 (CORUM) [PMID 12837248]; SMARCD1 (CORUM) [PMID 12837248]; SMARCE1 (CORUM) [PMID 12837248]; SUPT16H (CORUM) [PMID 12837248]; TOP2B (CORUM) [PMID 12837248]; VDR (CORUM) [PMID 12837248].